Organism: Homo sapiens
Source: Probes & Drugs

Targets (40):
- KDM4E (lysine demethylase 4E): biochemical pActivity 5.0
- ADRA2C (adrenoceptor alpha 2C): biochemical pActivity 7.52; cellular pActivity 6.78
- DRD3 (dopamine receptor D3): biochemical pActivity 6.35
- LMNA (lamin A/C): biochemical pActivity 6.6
- SLC18A2 (solute carrier family 18 member A2): binding agent
- THPO (thrombopoietin): biochemical pActivity 5.0
- MAPT (microtubule associated protein tau): biochemical pActivity 5.32
- KMT2A (lysine methyltransferase 2A): biochemical pActivity 4.55
- SLC6A2 (solute carrier family 6 member 2): cellular pActivity 5.2
- TGR: biochemical pActivity 5.75
- ADRB3 (adrenoceptor beta 3): agonist; biochemical pActivity 6.3; cellular pActivity 8.23
- APEX1 (apurinic/apyrimidinic endodeoxyribonuclease 1): biochemical pActivity 6.1
- CHRM1 (cholinergic receptor muscarinic 1): biochemical pActivity 4.85
- HPGD (15-hydroxyprostaglandin dehydrogenase): biochemical pActivity 4.8
- FFP: biochemical pActivity 4.32
- HSD17B10 (hydroxysteroid 17-beta dehydrogenase 10): biochemical pActivity 6.05
- MEN1 (menin 1): biochemical pActivity 4.55
- ADORA3 (adenosine A3 receptor): biochemical pActivity 4.64
- RECQL (RecQ like helicase): biochemical pActivity 5.55
- ADRA2B (adrenoceptor alpha 2B): biochemical pActivity 7.52; cellular pActivity 6.78
- TSHR (thyroid stimulating hormone receptor): biochemical pActivity 5.0
- NFKB1 (nuclear factor kappa B subunit 1): biochemical pActivity 4.88
- ADRA1D (adrenoceptor alpha 1D): biochemical pActivity 5.58
- FBXO3 (F-box protein 3): biochemical pActivity 5.42
- L3MBTL1 (L3MBTL histone methyl-lysine binding protein 1): biochemical pActivity 6.0
- ADRB1 (adrenoceptor beta 1): agonist; biochemical pActivity 6.0
- HIF1A (hypoxia inducible factor 1 subunit alpha): biochemical pActivity 5.7
- MAPK1 (mitogen-activated protein kinase 1): biochemical pActivity 4.4
- DRD1 (dopamine receptor D1): cellular pActivity 5.4
- PTGS2 (prostaglandin-endoperoxide synthase 2): biochemical pActivity 5.62
- ADRA2A (adrenoceptor alpha 2A): biochemical pActivity 7.52; cellular pActivity 6.78
- ADRB2 (adrenoceptor beta 2): agonist; biochemical pActivity 5.4; cellular pActivity 5.03
- PAH (phenylalanine hydroxylase): inhibitor
- ADRA1B (adrenoceptor alpha 1B): biochemical pActivity 5.58
- ADRA1A (adrenoceptor alpha 1A): agonist; biochemical pActivity 6.4; cellular pActivity 8.4
- BLM (BLM RecQ like helicase): biochemical pActivity 4.88
- TDP1 (tyrosyl-DNA phosphodiesterase 1): biochemical pActivity 6.05
- DRD2 (dopamine receptor D2): cellular pActivity 5.89
- SLC18A1 (solute carrier family 18 member A1): binding agent
- PMP22 (peripheral myelin protein 22): biochemical pActivity 4.02

Compound: NOREPINEPHRINE
